# GCM1 (GCM transcription factor 1)

Organism: Homo sapiens
Source: ChEA3, ARCHS4 co-expression library
Content: the 300 genes whose expression follows the factor's most closely across public RNA-seq samples

Co-expressed genes (300):
CFAP251, SYT12, ZNF165, IBA57, PAGE4, XAGE3, VDAC1P8, ARK2C, XAGE2, TFAP2C, OR2W4P, TTL, CDKL1, ARHGEF10, CYP19A1, CSF2RA, ZNF688, OR6Q1, FEM1A, CICP27, RPS3AP46, HMGN1P14, GSTA3, SLC60A2P1, RAB12,
INSL4, FKBP9P1, NOVA2, ATF6, SLITRK2, GRAMD2A, INTS6, S1PR2, SULT1A1, HTATSF1P1, ZNF493, NABP1, LYPD4, GPR35, GON4L, BTBD7P1, ZNF578, BPNT1, PCNX2, SLC4A1, VGLL1, LGALS16, EMX2, NTNG1, SLC13A4,
FIS1, LRRC37A, ADRB1, PPARA, PDGFA, PPARG, ALG14, RASA1, PEG3, ZNF66, MTHFD2P1, PCDHB1, COG8, DPPA4, PDZD7, MAS1, GDPGP1, MAGEA8, PGBD4, ERVFRD-1, DNAJB5P1, RHD, PPIL6, CNR2, KLLN,
SALL4, MARVELD2, SCUBE1, SRGAP1, ZNF414, VSTM5, SHOX, TRIM72, SLC22A11, SCLY, GPR85, DCUN1D3, LRAT, GPLD1, VSIG10, MYO3B, HS3ST1, ISM2, SLC25A48, CPEB1, BCDIN3D, DLX3, SLC40A1, OSBPL6, RPS2P45,
ACKR2, AFMID, ZSWIM1, FZD5, RPSAP48, CCNDBP1, PTGIR, FANCD2, VRK3, TTC17, FOXD2, SIAH1, NOG, CACNA1A, SMAGP, GAN, DNMT3A, RAD54L2, FAM124A, SFI1, DPP6, MYO15A, ZNF26, NDUFV3, ZNG1C,
DAW1, PLAG1, RPS6KA6, GCNT4, SUZ12P1, TOR1AIP2, CGA, USF1, KCNJ2, USP27X, CLEC1A, TRIML1, RBM22P2, EFR3B, DR1, MEMO1, RNF122, MARCKSL1P2, FAM76A, PDE11A, UBTFL9, RPGRIP1, SLC25A45, SPATA17, ARID3A,
SCRG1, TXN2, FAM110D, SLITRK5, HEPACAM, POU2F3, ZNF333, UBTFL11, HNRNPA1P54, ZNG1E, MRGPRX1, CRB1, NOCT, DNASE1, PLEKHA3, PARD6B, SENP2, ERVW-1, SLC16A4, RNASEH2B, TTC39C, ZNF284, GBP1P1, MARVELD3, ZNF320,
MBNL3, FBXL17, SERAC1, NIFKP4, KCNJ3, METTL2A, TRIM41, EEF1A1P31, SCYL3, TLCD2, CNNM2, CD47, NUBPL, GSTO2, MOGAT3, PPM1N, RPLP0P2, ZNF557, EXOSC6, COL21A1, OVOL1, RAD52, RSRC1, TFAP4, WNT3,
LRRC74B, CEP43, BROX, LPIN3, NEUROD2, PITX1, SLC30A7, BCL10, MIX23, ZBTB8A, GMFB, MS4A10, SRGAP2B, NRK, LONP2, MAST4, PPIAL4G, CTSL, LIN52, MUC15, FGF8, SCIN, LIPH, VAV3, RREB1,
RGS16, NDUFB4P7, PAQR7, STS, DACT2, CA5A, CRIPT, NAA11, RPS6P21, CNOT6L, ANKS4B, TMEM247, ERCC4, B4GALT1, CCBE1, GPATCH2, RGPD1, CELF5, SSTR2, ZNF70, USP43, SPATA4, IRF2BPL, ZC2HC1C, VPS53,
SYCP3, RNF150, SP100, IL1RAPL1, MSX1, TACC2, NEDD9, LPAR4, TRIML2, RNF217, STPG1, AP1M1, DNAL1, SVEP1, MGA, NAALADL2, USP8, RPL32P3, SENP5, ZNF969P, ZNF891, CDC42SE1, ELOBP2, ARIH1, BTN3A2,
SLC52A1, DDIT3, ARID5B, RPL23AP48, ZNG1A, ADAMTS18, KXD1, SLC25A16, CLIP1, SIGLEC6, CYCSP35, MORN3, PPIE, H2BC26, HNRNPA1P40, METTL16, EMP2, RPL7L1P12, SLITRK4, FADS3, TRIM38, MAPKBP1, CELF4, CCNC, PLD5
